# FOXL2 (forkhead box L2)

Organism: Homo sapiens
Source: ChEA3 tissue library, adipose
Content: genes co-expressed with the factor in samples of this tissue

Co-expressed genes (300):
ANKRD2, GOLM1, ANPEP, ULBP1, ERFE, NETO2, STEAP1B, HOXC11, GJA3, COL7A1, RPS2, RPL29P19, IKBIP, WNT5B, CKAP4, SMKR1, UBE2T, SLC35F2, TSPAN5, RAD51, IGF2BP2, ANKRD34A, SPDL1, TMEM171, KCNS1,
TFDP1, NT5DC2, PDIA5, PLIN3, ELOVL4, FKBP11, RPL22L1, TPBG, IL31RA, KRT8P14, HMGA1, MELK, PMAIP1, LRRC59, PHLDA2, RAET1K, PCOLCE, CPNE7, TYMS, PAICS, PRAF2, TLCD3A, TRPV4, TAF7L, SLC7A1,
RAD54L, UCN2, WNT5A, DEPDC7, CCBE1, CEND1, UCK2, TPM4, RP11-564P9.1, BASP1, MCM4, TEX29, HS6ST1, GPRIN1, ITPKA, KCTD17, CKAP2L, CCNE1, SNAI2, ARL9, COLGALT1, PBK, RELL2, CORO2B, MMP14,
P4HB, FKBP10, HPDL, PRKCA, COL6A1, RUMY3, SLC17A9, IL36R, BAX, RCN3, EVA1A, CENPM, P3H3, PDIA3, HASPIN, CDT1, LIMK1, LOXL1, NOP56P3, PTTG1, KLF16, TRNP1, INSC, AC098614.2, ZFP69B,
CBARP, FBXO5, EHD3, PRR16, MFSD2B, MYDGF, HMSD, SKA3, FOSL1, ZWINT, RALGPS2, KDELR2, ERCC2, PARPBP, ITGA5, CKS2, PDLIM4, HMMR, PIP5K1A, OXCT2, ZWILCH, BDH2P1, CHN1, SEC14L2, NPM1,
USP43, TROAP, TIPE3, GAPDH, LRRC42, PHC2, ASPHD1, PTX3, LRRC8E, RUMY2, DTL, AC243687.1, DDOST, DEPDC1, GFPT2, CCNK, GARS1, KNSTRN, LMNB2, DIRC1, NCS1, MTHFD2, CDCA7L, ALG1L6P, CCHCR1,
CENPS, GANAB, KPNA2, NOLC1, FSTL1, CDC25A, RP11-302B13.1, RBBP8, KIF18A, TLX2, CMTM1, APCDD1L, VARS1, RPS2P55, CDC6, FHL3, COL6A2, FOXM1, WDHD1, TRIP13, PHETA2, ULBP2, SHMT2, MND1, MTX1LP,
GCNT1, TEDC2, MEIS3, TRAM2, GMPS, CLSTN1, MB21D2, FBLN1, JPT1, POPDC3, CALU, S100A3, CENPA, TIMM8AP1, CHEK1, FN1, NUF2, E2F7, GS1-44D20.1, SEMA7A, SPATC1L, CERS1, RAI14, CANT1, POLE2,
SERPINH1, MINAR1, CCN4, CDCA7, POC1A, RMI2, E2F1, KIF11, THAP10, SDC4, ORC1, KIRREL1, TWNK, RIN1, WDR54, FSCN1, SEC24D, EME1, CHAMP1, CARM1, PLOD3, AURKA, HMGA1P1, CENPO, SMIM45,
NUFIP1, PCDHGA12, CREB3L1, GNPNAT1, SOX12, LRRC73, ARSI, APOBEC3C, TMEM240, RAD51AP1, SPRN, HOXC10, RAB34, P4HA2, TMEM233, CDCA8, CHST14, MTFR2, EMILIN1, GTSE1, BTG4, ACTG1, NXN, GINS2, COTL1,
CDCA4, SPMAP2L, CCDC136, SAP30, ATAD2, CDK1, TTK, CLEC11A, TNFRSF10B, ZNF296, MSANTD3, BUB1, HCN2, RRM2, MIF, PTK7, LSP1P2, NUDT11, THY1, DDIAS, SCRN1, TUSC3, TNFRSF12A, CEP55, OXCT2P1,
KIF3C, NUSAP1, DLL3, CD276, GNB3, PLEKHN1, TMEM263, RPL13AP20, CCNB2, MCM2, ZYX, TMED3, RCN1, ZNF732, CCDC137, SEC61A1, FBLL1, GLIS3, REXO4, DBF4, RPSA, FNDC10, NEIL3, PTGS1, SRP72
